# negative regulation of endoplasmic reticulum stress-induced neuron intrinsic apoptotic signaling pathway

Organism: Canis lupus familiaris
Source: Gene Ontology annotations
Aspect: biological process
Evidence codes: IEA electronic annotation

Any process that stops, prevents or reduces the frequency, rate or extent of an endoplasmic reticulum stress-induced neuron intrinsic apoptotic signaling pathway.

Genes annotated directly (2):
- HYOU1 (hypoxia up-regulated 1): involved in, IEA
- PRKN (parkin RBR E3 ubiquitin protein ligase): involved in, IEA

Identifier: GO:1903382
Synonyms: down regulation of endoplasmic reticulum stress-induced neuron intrinsic apoptotic signaling pathway; down regulation of ER stress-induced neuron intrinsic apoptotic signaling pathway; down regulation of neuron intrinsic apoptotic signaling pathway in response to endoplasmic reticulum stress; down-regulation of endoplasmic reticulum stress-induced neuron intrinsic apoptotic signaling pathway; down-regulation of ER stress-induced neuron intrinsic apoptotic signaling pathway; down-regulation of neuron intrinsic apoptotic signaling pathway in response to endoplasmic reticulum stress
Parent terms: is a negative regulation of neuron apoptotic process; is a negative regulation of endoplasmic reticulum stress-induced intrinsic apoptotic signaling pathway; is a regulation of endoplasmic reticulum stress-induced neuron intrinsic apoptotic signaling pathway
Regulates: negatively regulates neuron intrinsic apoptotic signaling pathway in response to endoplasmic reticulum stress
